peptide butyryltransferase activity
Schizosaccharomyces pombe, Gene Ontology annotations

Catalysis of the reaction: butyryl-CoA + lysine in peptide = CoA + N-butyryl-lysine-peptide.

Identifier: GO:0140065
Parent terms: is a acyltransferase activity, transferring groups other than amino-acyl groups
Aspect: molecular function
Evidence codes: IDA direct assay

Genes annotated directly (1):
- mst1 (histone acetyltransferase, KAT5 family Mst1): enables, IDA PMID:29192674
